Organism: Xenopus tropicalis
Source: Alliance of Genome Resources disease annotations
Evidence codes: IEA electronic annotation

Associated genes (1):
- rpgrip1 (RPGR interacting protein 1): implicated via orthology, IEA based on RPGRIP1 (Hsa)

Disease: cone-rod dystrophy 13
A cone-rod dystrophy that has material basis in mutation in the RPGRIP1 gene on chromosome 14q11.2.
Identifier: DOID:0111016
Synonyms: cone-rod dystrophy 4; CORD13
Parent terms: is a cone-rod dystrophy; is a retinitis pigmentosa
